# PMC10243915-uxad037 Suppl Supplementary Table s1a.pdf-373-GRK7 GRK7

Organism: Homo sapiens
Source: Enrichr library Rummagene kinases
Set type: gene sets mined from supplementary tables of open-access papers
Resource: https://rummagene.com/

Genes (24):
ACP4, ATP11A, CALCOCO2, CCT8, COX7B2, CRIP3, DCAF4, DCAF4L1, DCAF4L2, GNG13, GPR179, GREB1, GUCY1B1, ITIH3, KLF3, LYN, MMP14, NAP1L4, NCMAP, OR4Q3, PLAA, PPP3CB, SLC35C1, WDR13

Study: PMC10243915
